RAVER1
Homo sapiens, Harmonizome dataset Pathway Commons Protein-Protein Interactions

ribonucleoprotein, PTB-binding 1.  (NCBI Entrez Gene Database, 125950)

Link: http://www.ncbi.nlm.nih.gov/gene/125950
Set type: interacting protein
Association: protein-protein associations from low-throughput or high-throughput protein-protein interaction data
Measurement: association by data aggregation

Genes (1006):
AARS1, ABCC1, ABCE1, ABCF1, ABCF3, ACAT1, ACLY, ACO2, ACP1, ACSM3, ACTB, ACTC1, ACTL6A, ACTN1, ACTN2, ACTN4, ACTR1A, ACTR2, ACTR3, ADAMTSL4, ADNP, AFDN, AFG2A, AHNAK, AIMP2,
AIRE, AK2, AKAP8, AKR7A2, ALDH18A1, ALDOA, ALYREF, ANAPC1, ANAPC2, ANAPC7, ANKHD1, ANKRD17, ANLN, ANP32B, ANXA1, ANXA11, ANXA7, AP1B1, AP2A1, AP2M1, AP2S1, APOE, APRT, AQR, ARCN1,
ARF5, ARFIP1, ARGLU1, ARHGEF1, ARHGEF2, ARID1A, ARL2, ARPC3, ATAD3A, ATP5F1A, ATP5F1B, ATP5F1C, ATP5ME, ATXN2L, AURKB, BAZ1A, BCAS2, BCLAF1, BID, BLVRB, BOLA2, BRD2, BRD4, BRD7, BRD8,
BTAF1, BTG3, BUB1, BUB1B, BUB3, BYSL, BZW1, CACYBP, CAD, CAMK2G, CAPG, CAPN1, CAPNS1, CAPRIN1, CAPZA1, CAPZA2, CAPZB, CARD10, CBL, CBX3, CCAR1, CCNB1, CCT2, CCT3, CCT4,
CCT5, CCT6A, CCT7, CCT8, CD2AP, CDC16, CDC20, CDC23, CDC27, CDC5L, CDC73, CDK1, CDK9, CDKN1A, CDKN2AIP, CELF2, CEP250, CEP72, CEP76, CFL1, CHCHD3, CHD1L, CHD4, CHD8, CHEK1,
CHERP, CHMP2A, CHMP4B, CIRBP, CKAP5, CLASP1, CLIC1, CLINT1, CLTA, CLTC, CNBP, CNOT1, CNOT10, CNOT11, CNOT12, CNOT2, CNOT3, CNOT6, CNOT6L, CNOT7, CNOT8, CNOT9, COASY, COPA, COPB1,
COPB2, COPG1, COPG2, COPS5, CORO1C, CPSF1, CPSF2, CPSF3, CPSF6, CPSF7, CRKL, CSDE1, CSE1L, CSNK1A1, CSNK2B, CSTF3, CTNNA1, CTNND1, CTSD, CTSH, CUL1, CWC15, CWF19L1, CYCS, DARS1,
DAZAP1, DBN1, DBR1, DCTN2, DDB1, DDOST, DDX1, DDX17, DDX18, DDX19A, DDX19B, DDX21, DDX39A, DDX39B, DDX3X, DDX41, DDX42, DDX47, DDX5, DDX6, DECR1, DEPDC7, DHX15, DHX16, DHX30,
DHX8, DHX9, DIAPH1, DIDO1, DMAP1, DNAJA1, DNAJC7, DNM1L, DNM2, DNMT1, DOCK5, DOCK8, DRG1, DSP, DTYMK, DYNC1H1, DYNC1LI1, DYNC1LI2, DYNLT1, EBNA1BP2, ECT2, EDC4, EEF1A1, EEF1B2, EEF1D,
EEF2, EFTUD2, EHD1, EHD4, EHMT1, EIF2B4, EIF2D, EIF2S1, EIF2S3, EIF3A, EIF3B, EIF3C, EIF3D, EIF3E, EIF3G, EIF3I, EIF3K, EIF3L, EIF3M, EIF4A1, EIF4A2, EIF4A3, EIF4E, EIF4G1, EIF4G2,
EIF4H, EIF5B, ELAVL1, ELF2, ELP1, EMD, ENAH, EPB41L3, EPN1, EPPK1, EPRS1, EPS15, EPS15L1, EPS8L2, ERAL1, ERCC1, ERCC6L, ERH, ERLIN1, ESD, ESYT1, ETF1, ETV6, EWSR1, EXOC2,
EXOC4, EXOC5, EXOC7, EXOSC10, FAF1, FANCD2, FANCI, FARSB, FASN, FBL, FEN1, FERMT1, FERMT3, FHL2, FHOD1, FKBP4, FLNA, FLNB, FLNC, FLOT1, FN1, FSCN1, FUBP1, FUBP3, FUS,
G3BP1, G3BP2, GALK1, GANAB, GAPDH, GART, GATAD2A, GCN1, GEMIN4, GEMIN5, GEMIN6, GLRX3, GMPS, GNAI3, GNAS, GNB1L, GNB3, GOLGA7, GOLGB1, GP1BB, GPS2, GRB2, GSDME, GSTK1, GSTP1,
GTF2B, GTF2I, GTF3C2, GTF3C5, GTPBP1, GULP1, H1-10, H1-4, H2BC13, H3-4, H4C6, HADHA, HAUS2, HAUS7, HBA2, HBE1, HBG1, HBG2, HBS1L, HBZ, HDAC1, HDAC2, HDLBP, HEATR1, HELLS,
HIC2, HIP1, HIP1R, HIRA, HK2, HLTF, HMGA1, HMGB2, HNRNPA0, HNRNPA1, HNRNPA2B1, HNRNPA3, HNRNPAB, HNRNPC, HNRNPD, HNRNPDL, HNRNPF, HNRNPH1, HNRNPH3, HNRNPK, HNRNPL, HNRNPLL, HNRNPM, HNRNPR, HNRNPU,
HNRNPUL1, HP1BP3, HSD17B10, HSD17B4, HSP90AA1, HSP90AB1, HSP90B1, HSPA12A, HSPA1B, HSPA5, HSPA6, HSPA8, HSPA9, HSPB1, HSPD1, HSPE1, HUWE1, IARS1, IGF2BP1, IGF2BP2, IGF2R, IGHG1, ILF2, ILF3, IMMT,
INPPL1, INTS1, INTS3, INTS6, INTS8, IPO5, IPO7, IPO9, IQGAP1, IST1, ITGA5, ITPK1, ITSN2, KANSL1, KARS1, KCNAB2, KDM1A, KHDRBS1, KHSRP, KIDINS220, KIF11, KIF21A, KIF2C, KIF4A, KNL1,
KPNA2, KPNB1, KRT16, KRT19, KRT2, KRT6A, KRT8, KRT9, LARP1, LARP4B, LARS1, LAS1L, LDHA, LENG9, LGALS1, LGALS3BP, LIMS1, LMNA, LMNB1, LMO7, LONP1, LRPPRC, LRRC1, LRRC40, LRRC59,
LRWD1, LSM14A, LSM2, LSM3, LSM4, LSM6, LSM7, LYPLA1, LYPLA2, MACF1, MACROD1, MACROH2A1, MAD1L1, MAGEE2, MAP2K4, MAP2K7, MAP4, MAP7, MAPK1, MAPRE1, MARK2, MARS1, MATR3, MBNL1, MCAT,
MCM2, MCM4, MCM5, MCM7, MDN1, MED12, MED12L, MED16, MED4, MELK, MEMO1, MIF, MPO, MPP2, MRE11, MRPL19, MRPL43, MRPS23, MRTO4, MSH2, MSH6, MTA2, MTA3, MTDH, MTHFD1,
MTREX, MVP, MYBBP1A, MYH9, MYL6, MYO15B, MYO18A, NAA15, NAA38, NACA, NACC1, NAPA, NAT10, NBN, NCAPD2, NCAPH, NCOR1, NDC80, NDUFA2, NDUFS1, NDUFS3, NEDD1, NELFB, NF1, NFKB2,
NIBAN2, NIPBL, NONO, NOP56, NPM1, NQO1, NRF1, NRG1, NSD2, NSF, NSUN2, NSUN5, NTPCR, NUCLEOLIN, NUDC, NUDT21, NUF2, NUP107, NUP155, NUP188, NUP210, NUP214, NUP93, NXF1, OBI1,
ORC2, ORC3, OXSR1, PABPC1, PABPC4, PABPN1, PAFAH1B3, PAICS, PAK4, PARP1, PARVA, PARVB, PCBP1, PCBP2, PCM1, PCMT1, PCNT, PDCD10, PDCD6, PDCD6IP, PDHA1, PDLIM7, PELO, PES1, PFDN2,
PFKL, PFKM, PFKP, PFN1, PGAM5, PHB1, PHB2, PHF5A, PHGDH, PHKB, PI4KA, PICALM, PIK3R2, PIN1, PKN2, PLEC, PLK1, PLRG1, PMVK, PNN, PNP, POLD1, POLD2, POLD3, POLR1C,
POLR3D, POLR3E, PPA1, PPFIA1, PPIA, PPID, PPIH, PPIL1, PPM1D, PPP1CA, PPP1CB, PPP1CC, PPP2R1A, PPT1, PRCC, PRDX1, PRDX2, PRDX6, PRKDC, PRMT1, PRMT5, PRP4K, PRPF19, PRPF3, PRPF6,
PRPF8, PRRC2C, PSMA1, PSMA4, PSMA7, PSMB1, PSMB2, PSMC1, PSMC2, PSMC3, PSMC4, PSMC5, PSMC6, PSMD1, PSMD11, PSMD12, PSMD13, PSMD2, PSMD3, PSMD9, PSME3, PSPC1, PSTPIP2, PTBP1, PTBP2,
PTBP3, PTGES3, PTPN11, PTPN23, PUF60, PUM1, PYCR1, QARS, QKI, RAB10, RAB35, RAC1, RAC2, RACGAP1, RACK1, RAD18, RAD50, RALY, RAN, RANBP1, RANBP2, RANGAP1, RAP1B, RAP2B, RARS1,
RASAL3, RBBP4, RBBP5, RBBP7, RBM14, RBM15, RBM17, RBM22, RBM26, RBM27, RBM3, RBM39, RBM4, RBM42, RBM45, RBM7, RBMX, RCC1, RCC2, RCOR1, RECQL, RFC2, RFC3, RFC4, RFC5,
RFX1, RFX5, RIF1, RNF130, RNF17, RNF32-DT, RNMT, ROCK2, RPA1, RPA2, RPA3, RPL10, RPL10A, RPL11, RPL12, RPL13, RPL13A, RPL15, RPL17, RPL18, RPL18A, RPL19, RPL21, RPL22, RPL23,
RPL23A, RPL24, RPL26, RPL27A, RPL3, RPL30, RPL31, RPL32, RPL35, RPL36A, RPL37, RPL38, RPL4, RPL5, RPL6, RPL7, RPL7A, RPLP0, RPN1, RPS10, RPS11, RPS13, RPS14, RPS15A, RPS17,
RPS18, RPS19, RPS2, RPS20, RPS21, RPS23, RPS24, RPS25, RPS26, RPS27, RPS28, RPS3, RPS3A, RPS4X, RPS5, RPS6, RPS6KA4, RPS6KB2, RPS7, RPS9, RPSA, RSL1D1, RTCB, RTRAF, RUVBL1,
RUVBL2, RXRB, S100A7, S100A8, SAR1B, SARS1, SART1, SART3, SCAF11, SCAF8, SCAP, SCRIB, SCYL2, SDCBP, SDHA, SDHB, SEC23A, SEC24C, SEC31A, SEH1L, SENP3, SEPTIN7, SEPTIN9, SERBP1, SETX,
SF1, SF3A1, SF3A2, SF3A3, SF3B1, SF3B2, SF3B3, SFI1, SFPQ, SHC1, SHROOM3, SIN3A, SLC25A5, SLC2A1, SLIRP, SMARCA4, SMARCA5, SMARCAD1, SMARCAL1, SMARCB1, SMARCC1, SMARCC2, SMARCD1, SMARCE1, SMC1A,
SMC2, SMC3, SMC4, SMCHD1, SMN2, SNAPC4, SND1, SNRNP200, SNRNP40, SNRNP70, SNRPA, SNRPA1, SNRPD1, SNRPD2, SNRPD3, SNRPE, SNRPF, SNW1, SNX12, SNX2, SNX3, SPEN, SPTAN1, SPTBN1, SREK1,
SRI, SRM, SRP14, SRP54, SRP68, SRP72, SRP9, SRRM1, SRSF1, SRSF11, SRSF3, SRSF4, SRSF6, SRSF7, SRSF9, SSB, SSRP1, SSUH2, STAB1, STAG2, STAT3, STAT5B, STAU1, STIP1, STK24,
STMN1, STOM, STON2, STRAP, SUB1, SUGT1, SUMO1, SUMO2, SUPT16H, SYK, SYMPK, SYNCRIP, TAF15, TAF5L, TAGLN2, TANC2, TARDBP, TARS1, TBC1D15, TBL1XR1, TCERG1, TCP1, TERF2, TFAM, THAP1,
THRAP3, TIAL1, TLN1, TLN2, TMOD3, TMPO, TNFAIP2, TNPO1, TOB1, TOB2, TOMM34, TOP1, TOP2A, TP53, TPR, TPX2, TRAP1, TRIM21, TRIM25, TRIM28, TRIP13, TRMT1L, TRMT6, TRMT61A, TRRAP,
TRUB1, TSG101, TTC9C, TTLL12, TUBA1C, TUBA4A, TUBB, TUBB4B, TUBB6, TUBG1, TUBGCP2, TUBGCP3, TUBGCP4, TUFM, TWF1, TXN, TYMS, U2AF1, U2AF2, U2SURP, UBA5, UBAP2L, UBC, UBE2M, UBE2N,
UBE2NL, UBE2S, UBL4A, UBL5, UBN1, UBR4, UCHL5, UCK2, UMPS, UNC45A, UPF1, UPF2, USO1, USP10, USP24, USP39, UTP18, VAMP8, VAPA, VARS1, VASP, VCAM1, VCL, VCP, VDAC1,
VDAC2, VIM, VPS33A, VPS33B, VPS35, VPS36, VPS51, VTA1, WDR18, WDR33, WDR36, WRNIP1, XAB2, XPO1, XPO5, XRCC5, XRCC6, XRN2, YARS1, YBX1, YEATS4, YES1, YLPM1, YTHDF2, YWHAB,
YWHAE, YWHAZ, ZBTB7C, ZC3HC1, ZNF638, ZYX
